negative regulation of cellular response to hypoxia
Danio rerio, Gene Ontology annotations

Any process that stops, prevents or reduces the frequency, rate or extent of cellular response to hypoxia.

Identifier: GO:1900038
Synonyms: down regulation of cellular response to hypoxic stress; down regulation of cellular response to lowered oxygen tension; down-regulation of cellular response to hypoxic stress; down-regulation of cellular response to lowered oxygen tension; downregulation of cellular response to hypoxic stress; downregulation of cellular response to lowered oxygen tension
Parent terms: is a negative regulation of cellular process; is a negative regulation of response to stimulus; is a regulation of cellular response to hypoxia
Regulates: negatively regulates cellular response to hypoxia
Child terms with annotated genes: negative regulation of hypoxia-induced intrinsic apoptotic signaling pathway (1)
Aspect: biological process
Evidence codes: IMP mutant phenotype

Genes annotated directly (1):
- ndrg1a (N-myc downstream regulated 1a): acts upstream of or within, IMP PMID:36214665

Further genes annotated to more specific terms (1):
hyou1
